microRNA set: GO0021555 midbrain hindbrain boundary morphogenesis
Species: Homo sapiens
Database: miEAA, miRWalk GO mature

microRNAs (10):
- hsa-miR-199b-5p
- hsa-miR-324-3p
- hsa-miR-335-5p
- hsa-let-7b-5p
- hsa-miR-92a-3p
- hsa-miR-524-5p
- hsa-miR-296-3p
- hsa-miR-222-3p
- hsa-miR-23a-3p
- hsa-miR-1-3p
